Organism: Mus musculus
Source: miEAA, miRTarBase mature

microRNAs (5):
mmu-miR-7b-5p, mmu-miR-17-5p, mmu-miR-5098, mmu-miR-582-5p, mmu-miR-301b-3p

microRNA set: Ccdc88a
